Organism: Homo sapiens
Source: Human Phenotype Ontology gene annotations

Genes with this phenotype in their diseases (8):
- B9D2 (B9 domain containing 2): Meckel syndrome, type 10 (OMIM:614175, 2/2)
- DCDC2 (doublecortin domain containing 2): Senior-Boichis syndrome (ORPHA:84081, frequent); nephronophthisis 19 (OMIM:616217, 1/2)
- IFT122 (intraflagellar transport 122): cranioectodermal dysplasia 1 (OMIM:218330)
- MKS1 (MKS transition zone complex subunit 1): Meckel syndrome, type 1 (OMIM:249000, 1/1)
- NEK8 (NIMA related kinase 8): renal-hepatic-pancreatic dysplasia 2 (OMIM:615415, 2/2)
- NPHP3 (nephrocystin 3): Renal-Hepatic-Pancreatic Dysplasia 1 (OMIM:208540, 2/3)
- TMEM67 (transmembrane protein 67): Senior-Boichis syndrome (ORPHA:84081, frequent); Meckel syndrome, type 3 (OMIM:607361, 4/5)
- ZFYVE19 (zinc finger FYVE-type containing 19): cholestasis, progressive familial intrahepatic, 9 (OMIM:619849, 7/9)

Phenotype: Malformation of the hepatic ductal plate
Identifier: HP:0006563
Parent terms: is a Abnormality of the biliary system
